Organism: Homo sapiens
Source: ChEA3 tissue library, prostate
Content: genes co-expressed with the factor in samples of this tissue

Co-expressed genes (299):
FGA, PCK1, F2, FGB, FGL1, FGG, TAT, IGFBP1, ALDOB, ITIH1, AHSG, CRP, ITIH3, RBP4, HAL, GC, APOB, F9, HP, LBP, SCRT1, SLC22A7, RP11-404G16.2, ST18, VTN,
CPB2, RP11-16E18.1, ITIH2, TF, RP11-771F20.1, BAAT, APOA4, MUC16, SI, CDH17, TFAP2B, AMBP, SERPINA1, SLCO1B1, PLG, APCS, C8A, SLC25A47, RP11-5A11.1, C3P1, RP11-5A11.2, C9, APOH, CREB3L3, ADGRG2,
ITIH4, PGGHG, TM4SF4, ARHGAP39, PKHD1, APOC2, HAO1, SERPINC1, SLC26A7, AFM, PAH, KNG1, OTUD6B, SLCO5A1, CYP8B1, MROH1, SLC2A2, HILPDA, UNC13A, BPIFA4P, SNAP25, ACTL6B, CPLX2, SYBU, RP4-608O15.3,
HPX, AZIN1, GYS2, ANGPTL8, APOC3, GDAP1, APOA5, APOA2, CYP2C8, RP11-191H23.1, SDS, KIFC2, STAC2, FYTTD1P1, CNTFR, WDR97, CPS1, ATP6V1C1, NRBP2, LPA, AADAC, ABCB4, C4BPA, RP11-690G19.4, FABP7,
PPP1R16A, FABP1, G6PC1, CYP3A4, E2F5, SGK2, STAU2, SLC28A1, TPD52, CCDC74B, TRAM1, EMC2, FOXJ1, SCRT2, TMEM179, PROC, OTC, DSCAM, PALM2AKAP2, CFHR2, INS-IGF2, BSN, LRRC14, AR, GFUS,
VGF, PRLR, RIMS2, ARG1, ASGR2, UGT1A3, RUNDC3A, OPLAH, C8B, APOC4-APOC2, RNF139, AGXT, MBL2, BPIFB2, LRRCC1, SLC25A32, CFHR5, MAT1A, SLC17A4, MTCL3, SERPINA6, TFR2, C4B, TMEM65, ADCK5,
A1CF, ZC3H3, CTNNA2, YEATS2, HPD, ZNF707, MTSS1, FAM234B, SCRIB, CCDC102B, HRG, HNF4G, RNF19A, KIAA0319, KCNH6, CPSF1, TM4SF5, CADPS, CTNND2, RAPGEF5, CCDC74A, PRODH2, AGT, TATDN1, PRKCG,
CEP44, NRBF2P1, ABCB11, CP, SORL1, TNIK, SCGB1D2, RIMBP2, CPEB4, TIGD5, DNAI1, KRT8P43, RP11-115P21.1, SCN8A, ORM2, ANKRD30BL, RBM12B, CFC1, PDIA2, SEZ6, SCGB1D1, AKR1C4, HSF1, VLDLR, TONSL,
RMDN1, RECQL4, CH507-152C13.3, FAM110B, KDM3A, ZFTRAF1, F11, MRPS28, UNC79, PRAP1, SERPINA11, SERPINA4, GCGR, XKR7, MAPT, LPL, ATP1A3, VIRMA, GAPDHP38, DNAH2, TAF2, TTR, PHF8, NAPB, SOAT1,
PAG1, PTK2, GLYATL1P2, KNTC1, NOS1AP, HNF4A, SLC30A10, SYCP2, ZSCAN25, TERF1, C4A, LRRC31, RAB39A, FTCD, INSM2, ONECUT2, ZNF252P, USP51, DCAF13, NR1H4, RP11-159H10.4, STAG3L5P, ANKRD46, SYNJ1, BMP10,
UBR5, ST6GAL1, ABCC8, HABP2, EBAG9, C6, PTP4A1, SLFN13, PAXBP1, DOCK4, SLC43A3, NCOA2, C5, PARP10, ZNF548, TMEM63C, FSD1L, ASIC3, ODAD1, MOGAT2, RP4-799G3.2, INTS8, ANKIB1, LRTM2, CA9,
ATF5, ASGR1, CACNA1B, SLC13A5, SPAG1, C3, PPFIA4, SAA4, ZC4H2, LACTB2, CD2AP, EEF1D, CPN1, ZNF160, ZNF525, IGHV3-22, CFHR1, XPO1, ZNF12, C8G, CEP97, SMLR1, NEK4, PBLD

Transcription factor: ZNF623 (zinc finger protein 623)
